# vitamin A metabolic process

Organism: Homo sapiens
Source: Harmonizome dataset GO Biological Process Annotations 2023
Set type: biological process
Association: gene-biological process associations from curated gene annotations
Measurement: association by literature curation

The chemical reactions and pathways involving any of the vitamin A compounds, retinol, retinal (retinaldehyde) and retinoic acid, all of which are derivatives of beta-carotene. (Gene Ontology, GO_0006776)

Genes (7):
LRAT, RPE65, ARID4A, BCO1, RLBP1, ALDH1A2, KDM5A

Link: http://amigo.geneontology.org/amigo/term/GO_0006776
